ZNF614 (zinc finger protein 614)
Homo sapiens, ChEA3 tissue library, heart

Content: genes co-expressed with the factor in samples of this tissue

Co-expressed genes (300):
ZMYM4, ZNF28, ZSCAN12, ZNF551, EDRF1, ZNF627, MIER3, USP6NL, ACVR2A, ZNF254, DYRK2, THAP9, SMAD5, MIS12, ERCC6L2, CCNT2, ZNF480, ZIK1, RLF, KIAA1143, WRN, ZNF836, HAUS6, ERI2, ATF2,
ZNF644, BTBD3, TOPBP1, MIS18BP1, GPATCH2, DHX57, ZNF12, ZNF107, ZNF14, MAPK8, ZNF625, GPATCH2L, SMARCAD1, ZNF737, TOPORS, ZBTB35, GABPB1, ZNF623, E2F5, ZNF525, LMBR1, NSD3, ZNF613, ZNF649, ZNF549,
REST, CRNKL1, IREB2, TLK2, ZNF678, STRBP, ANGEL2, RP11-255H23.2, RBM26, ZBTB34, LSM11, ZNF443, INTS2, ZNF776, WDR35, ZNF615, SPATA7, ZNF701, POLD3, LIN54, STXBP4, ZNF180, ZFP82, ICE2, U2SURP,
ZNF780A, CEP152, QSER1, CCDC88A, ZBTB1, VEZT, MFAP3, OFD1, MBTD1, PIK3C3, ZNF138, LCORL, RBAK, NRIP1, AASDH, TTF2, ZNF268, ESCO1, TXNDC16, LRP6, ZNF134, SIKE1, ZNF286A, ICE1, KRABD5,
ZNF33A, HNRNPU, SUZ12, ZNF518B, ZBTB33, POLR2B, JMJD1C, SASS6, DCLRE1A, ZNF616, TBC1D31, MAGI3, TET1, ZNF195, FAM111B, ZNF548, API5, ZFP62, ZNF43, MCM9, RALGPS2, TRMT11, TULP4, ZBTB6, WAPL,
PDS5B, ESCO2, MANEA, ZNF426, CKAP5, CCNC, ARID2, DMXL2, ZNF519, ZNF140, SUV39H2, GSTCD, NUDT21, PWWP2A, KLHL15, ZMYM1, NCBP3, SPTY2D1, ZNF606, ZNF141, SF3B1, SELENOI, TNKS, CCDC18, MCPH1,
ZNF33B, RNF2, CDK14, TMEM33, ERCC8, RMP64, ZNF543, MPHOSPH9, ZNF721, CEP57, ZNF184, CNOT10, GPRASP3, ZNF35, ASXL3, ARL5B, CEP162, MEX3C, USP1, NDC1, UHRF2, ZNF823, PANK3, TPP2, STIM2,
PALS1, NCAPG, ZNF708, RP11-382A20.3, KRIT1, SOX5, ZKSCAN2, ZNF845, LARS1, PPP4R3A, USP9X, NIPBL, CNTLN, ZDBF2, ZNF681, CENPC, FIGNL1, GEN1, MTERF1, PHLPP2, PRR14L, DDHD1, FAM135A, NSUN3, PHF6,
TTC21B, FANCL, ZNF420, ABHD17B, THAP12, POLA1, SLC30A6, RBM27, RAPGEF6, XRCC5, ZNF85, NUP155, NAA35, C21orf91, GMPS, ZNF416, NCBP1, ZCCHC7, ZNF510, TIAM2, MSH2, RBM12, ETAA1, EIF4B, ZNF595,
CCDC171, NVL, DDX52, SACM1L, UBXN7, POFUT3, TOP2B, KIAA1586, GPBP1, ZNF788P, ZDHHC20, METTL6, N4BP2, SRBD1, SLC25A53, NUP58, GXYLT1, ZNF451, SETD2, ATAD2B, HMMR, SP4, SLX4IP, ZNF792, ZSCAN29,
ABRAXAS1, KCTD3, RFX3, MRPL42, MIB1, ELF2, VPS54, MLH3, ZNF304, SMC3, IPO9, THUMPD1, SIN3A, ZNF256, BTBD7, ARFGEF1, CEP192, TMSB15B, ARHGAP42, SPIN4, ZNF714, ZGRF1, BMPR1A, ZBTB24, ERI1,
SPIN1, HLTF, SLC25A24, SLC38A9, DDX18, NUP50, CREB1, FIRRM, DNA2, ZNF260, LRRC40, RBL1, CD2AP, C4orf46, RNF138, POGK, NUP153, WDR75, MSH6, CDC40, ATL2, EPC2, ZFYVE9, DFFA, PUS7L
